# carbonyl

Organism: Homo sapiens
Source: Harmonizome dataset GeneRIF Biological Term Annotations
Set type: biological term
Association: gene-biological term associations from literature-supported statements describing functions of genes
Measurement: association by literature curation

Genes (29):
PRKN OGT PTGES2 DMTN CD38 HSD11B1 BCHE ZAP70 PTGES GLO1 AKR1C1 CBR1 DHRS4 GCK TP53 UCHL1 SERPINB3 DHRS7 INS PTGES3 SLC5A1 CALCA EDN1 P2RY11 CBR3
SERPINB4 AKR1B10 AKR1C3 AKR1B1
